regulation of nitrogen utilization
Nakaseomyces glabratus CBS 138, Gene Ontology annotations

Any process that modulates the frequency, rate or extent of nitrogen utilization.

Identifier: GO:0006808
Parent terms: is a regulation of response to nutrient levels
Regulates: regulates nitrogen utilization
Aspect: biological process
Evidence codes: IEA electronic annotation

Genes annotated directly (1):
- CAGL0C02893g: acts upstream of or within, IEA
